Organism: Homo sapiens
Source: MSigDB 2026.2.Hs, GO biological process

Members (11):
BMI1 COBL DVL2 HES5 IRX1 IRX2 IRX3 MTF2 OSR1 RIPPLY1 TIGD5

Gene list: GOBP_SEGMENT_SPECIFICATION
segment specification
Exact source: GO:0007379
